Transcription factor: ZNF606 (zinc finger protein 606)
Species: Homo sapiens
Database: ChEA3 tissue library, hematopoietic
Content: genes co-expressed with the factor in samples of this tissue

Co-expressed genes (300):
KRTAP5-3, PRSS3P3, RP11-421E17.4, RNF175, KLHL10, RPL22P18, CTD-2666L21.1, SCT, RP3-365I19.2, AC066692.3, LIX1, UBE2F, AC010522.1, CFAP73, SPTLC1P5, CYP4F8, ENC1, RPSAP16, RARRES2P5, RPL21P132, RP11-733D4.2, IFNLR1, DVL2, ZNF565, CCDC186,
RP11-49K24.6, RUBCNL, KLHL32, ASGR1, MEN1, SAMD5, MCMDC2, CLNK, RP11-266L9.1, TFAP4, RP11-457D20.1, SLC29A4, RIMS2, DLGAP4, MATN2, SMPD3, SVOP, A1BG, HNRNPA1P76, KSR2, CIB2, MOGAT3, CDHR3, RP1-278E11.3, BPHL,
PIGR, PIGG, RP11-452K20.1, RP11-192M23.1, ADRB3, FHIP2A, SULT2A1, ESF1, PLPP2, FTH1P24, NPFFR1, PCDHGA8, PLA2G4C, TNNT2, LDLRAD4, ATP11C, PCDHA5, TACC2, CIRSR, RP5-961K14.2, TSPAN10, UPB1, RERG, CTC-543D15.1, KCTD19,
MAS1, RP11-617J18.1, PPP3CA, SSTR2, KRT15, CPB2, UNC79, CTD-2275D10.2, HMGN2P25, LDAF1, DRAXIN, RP11-927P21.8, CA13, ZNF626, FER1L4, PKD2L2, STAC2, LDLRAD1, PPP1R36, CSNK1G2P1, AC007347.1, XKR4, IQANK1, HNRNPA1L3, FBP1,
LRP2BP, ASB18, PCBD2, DACT3, Z97634.3, MRPS17P1, AC011998.4, PRELP, SLC28A2, ECHDC3, RP11-290L7.5, AKNAD1, CTD-3057O21.1, LYRM7, KIR3DX1, MT-CYB, CATSPER2P1, AL031664.1, MPV17L, ARSB, GGT6, CHRNB4, HMGN2P17, KLHL35, SLX4,
GTF2E1, MAPKAPK5, EDRF1, AARD, CHST6, PPIL4, TCF23, MAGED4B, THUMPD2, NONOP2, AIRIM, PCDHA9, SLC1A2, FBXO27, RP11-16F15.2, CGA, PLEKHH3, CTC-527H23.1, HAP1, RP11-229P13.2, ADAM10, ANKRD45, NPHP1, OTUD7B, RP13-198D9.4,
TNIP3, ADCY1, UBE2L4, TMC7, PCDHGB8P, PDE4C, RP9, PCDHGA1, ZNF382, BCRP3, AMD1P1, PCDHB16, PRKN, KCNJ14, TMEM130, ST8SIA1, AL354828.2, CTD-2521M24.4, RP11-174N3.4, ARHGEF4, HAMP, AL049794.1, SLC25A34, HERC2P8, AC010677.5,
SLC7A14, ADAM29, WASHC2EP, SRGAP3, RPL15P3, CTRC, SHE, MOBP, HERC2P5, LINC00674, C1QTNF9B, HMGB1P39, CDON, SLC16A10, RPLP0P2, TTC16, ARHGDIG, HNRNPA1P59, MED1, AC005251.3, GTF2IRD1, LCTL, CCDC27, CCDC38, ZNF385C,
AP001052.1, SS18, COG7, NOS2P3, TRPV3, ZNF213, TRMT10B, RP1-34L19.1, CFAP74, RP11-15G8.1, CYP3A43, POPDC1, SLC60A2, LINS1, LLNLF-187D8.1, SLC5A12, PRSS27, LLPH, EFCAB12, MITD1, YWHAQP5, SEC14L6, TINCR, RP11-347C12.1, TDRD1,
CA6, TSLIG3C, SPATA21, HMGN2P46, TOMM34, FMO3, OPA3, YAF2, IYD, DENND2A, SIM2, CA5A, KIFAP3, HYPK, DNAL1, RPS3AP26, ACTMAP, CCNL2, PPP1CB, RPS6P20, YTHDC2, ABHD18, NANOG, SYT15, GUSBP2,
BMPR1A, RPS3AP5, LASP1NB, RAB40B, AC093642.5, TYRO3, LRTM1, ZNF442, SLC52A1, RPS3AP6, RP11-805L22.2, CFL1P3, SLC47A1, RP11-627K11.1, NPHP3, OR11A1, ACTR3C, KCNK3, ABCB5, APOC1P1, TRIM16L, GINS4, LUZP2, MYO15A, KLF2P4,
CYP1A2, PLA2R1, MORN3, LGI1, AC010287.1, MOCS3, PRSS8, CATSPERG, POU2F3, AC016712.1, CELA2A, PCDHAC1, LRRC34, GPHN, LHFPL5, STMND1, CAMK2B, SLC22A1, RP11-1O7.1, SYT8, KLB, ESR2, FUT2, GIPR, SH2D3A
